Organism: Bos taurus
Source: Gene Ontology annotations
Aspect: biological process
Evidence codes: IEA electronic annotation

Genes annotated directly (2):
- DUSP1 (dual specificity phosphatase 1): involved in, IEA
- NBL1 (NBL1, DAN family BMP antagonist): involved in, IEA

GO term: negative regulation of monocyte chemotaxis
Any process that decreases the frequency, rate, or extent of monocyte chemotaxis.
Identifier: GO:0090027
Parent terms: is a negative regulation of leukocyte chemotaxis; is a negative regulation of mononuclear cell migration; is a regulation of monocyte chemotaxis
Regulates: negatively regulates monocyte chemotaxis
